Gene set: Sevoflurane
Species: Homo sapiens
Database: Enrichr library MAGMA Drugs and Diseases
Set type: genes mapped to variants associated with a trait
Resource: https://github.com/nybell/drugsets/tree/main/DATA/GENESETS

Genes (32):
ABCB1, ADRB2, ATP2C1, ATP5F1D, CACNA1S, CYP3A4, GABRA1, GABRA2, GABRA3, GABRA4, GABRA5, GABRA6, GABRB1, GABRB2, GABRB3, GABRD, GABRE, GABRG1, GABRG2, GABRG3, GABRP, GABRQ, GLRA1, GLRB, GRIA1,
KCNA1, KCNK10, KCNK18, KCNK2, KCNK3, KCNK9, RYR1
